Organism: Mus musculus
Source: miEAA, GO Annotations indirect mature

microRNAs (12):
- mmu-miR-106b-5p
- mmu-miR-125b-2-3p
- mmu-miR-1298-5p
- mmu-miR-15a-5p
- mmu-miR-16-5p
- mmu-miR-17-5p
- mmu-miR-195a-5p
- mmu-miR-20a-5p
- mmu-miR-224-5p
- mmu-miR-297a-5p
- mmu-miR-301b-3p
- mmu-miR-497a-5p

microRNA set: positive regulation of mesenchymal stem cell proliferation (GO:1902462)
